# 1-(4-iodo-2,5-dimethoxyphenyl)propan-2-amine binding

Organism: Mus musculus
Source: Gene Ontology annotations
Aspect: molecular function
Evidence codes: IEA electronic annotation; ISO sequence orthology

Binding to the amine 1-(4-iodo-2,5-dimethoxyphenyl)propan-2-amine, a serotonin receptor agonist that can act as a psychedelic drug.

Genes annotated directly (2):
- Htr2c (5-hydroxytryptamine (serotonin) receptor 2C): enables, IEA; ISO
- Htr2a (5-hydroxytryptamine (serotonin) receptor 2A): enables, IEA; ISO

Identifier: GO:0071886
Synonyms: (+/-)2-(4-iodo-2,5-dimethoxy-phenyl)-1-methyl-ethylamine binding; 1-(4-iodo-2,5-dimethoxyphenyl)-2-aminopropane binding; 4-iodo-2,5-dimethoxyphenylisopropylamine binding
Parent terms: is a amine binding
